Organism: Homo sapiens
Source: DisGeNET, all sources
Class: Finding

Score 0.1 to 0.3 (22):
ABL1 ATP6V1B2 ATP7A C1R COL1A1 COL1A2 COL5A1 EDA ELN KCNH1 KIF22 PAX2 PEX1 PLOD1 SPARC TGFBR1 TNXB PRDM5 EFEMP2 MLXIPL FKBP14 ZNF469

Disease: Soft skin
UMLS: C1844592
